Organism: Drosophila melanogaster
Source: FlyBase phenotype annotations (phenotypic class, or the anatomical structure affected)

Genes whose perturbation gives this phenotype (1):
- DIP-alpha (Dpr-interacting protein alpha): DIP-α<null1> (adult stage, decreased number) PMID:35385751; DIP-α<-50F> (adult stage, decreased number) PMID:35385751; DIP-α<-20F> (adult stage, decreased number) PMID:35385751

Phenotype: distal medullary amacrine neuron Dm1
Distal medullary wide-field amacrine neuron whose cell body is located in the anterior region of the cell body rind of the medulla. It branches extensively at the distal surface of the medulla forming a moderately broad arbor with each branch making a distinctive bouton-like terminal in the region between M1 and M2 (in the same sublayer as Dm18, and more proximal than Dm9 and Dm10 in M1), from which short, fine terminal branches project (Morante and Desplan, 2008; Fischbach and Dittrich, 1989). The arbor varies in shape between cells, covering around 20-30 columns, but with these areas overlapping. The size of the terminals of Dm1 is smaller than those of Dm18. There are around 40 Dm1 neurons per hemisphere. They are glutamatergic (Davis et al., 2020).
Identifier: FBbt:00003768
Synonyms: Dm1
Parent terms: is a distal medullary amacrine neuron; is a Notch OFF hemilineage secondary neuron; is a adult glutamatergic neuron
